Organism: Drosophila melanogaster
Source: FlyBase phenotype annotations (phenotypic class, or the anatomical structure affected)

Genes whose perturbation gives this phenotype (50):
- ab (abrupt): ab<k02807> (somatic clone, cell autonomous) PMID:19562034
- AP-1-2beta (Adaptor Protein complex 1/2, beta subunit): AP-1-2β<JF02963> PMID:26924690
- AP-2alpha (Adaptor Protein complex 2, alpha subunit): AP-2α<HMS00653> PMID:26924690
- Arl5 (ADP-ribosylation factor-like 5): Arl5<KO1> PMID:25795912
- Atg14 (Autophagy-related 14): Atg14<d13> (cell autonomous, somatic clone, third instar larval stage) PMID:32248620
- CG13531 (uncharacterized protein): Spg11<CRISPR> (larval stage) PMID:40550407
- Chc (Clathrin heavy chain): Chc<unspecified> (somatic clone) PMID:26924690
- comt (comatose): comt<1> (larval stage) PMID:25519897; comt<1> (adult stage, heat sensitive) PMID:25519897
- CREG (Cellular Repressor of E1A-stimulated Genes): CREG<KK108529> PMID:25173815
- ctp (cut up): ctp<G0371> (pupal stage) PMID:20080745
- Dad1 (Defender against apoptotic cell death 1): Dad1<k12914> (somatic clone, cell autonomous) PMID:19562034
- Drp1 (Dynamin related protein 1): Drp1<KG03815> (somatic clone, cell autonomous) PMID:19562034
- drpr (draper): drpr<Δ5> (increased number) PMID:35714186
- FIG4 (FIG4 phosphoinositide 5-phosphatase): FIG4<Δ1> (third instar larval stage) PMID:26662798
- Gba1b (Glucocerebrosidase 1b): Gba1b<KO> (adult stage) PMID:27852774; Gba1b<D370S> (adult stage) PMID:39404383
- hook (hook): hook<8> PMID:10198042; hook<11> PMID:10198042
- Hsc70-4 (Heat shock protein 70 cognate 4): Hsc70-4<HS1-25> PMID:12427870
- inc (insomniac): inc<1> (adult stage) PMID:35961319
- iPLA2-VIA (calcium-independent phospholipase A2 VIA): iPLA2-VIA<Δ174> (adult stage, progressive) PMID:29909971; iPLA2-VIA<Δ174> (third instar larval stage) PMID:29909971
- kud (kuduk): kud<KO> (oogenesis, somatic clone) PMID:28716842
- l(2)k10105: l(2)k10105<k10105> (somatic clone, cell autonomous) PMID:19562034
- Lrrk (Leucine-rich repeat kinase): Lrrk<unspecified> PMID:25288684
- mir-bft (bereft): mir-bft<Δ263a> (adult stage) PMID:28017617
- nmd (no mitochondrial derivative): nmd<k10909> (somatic clone, cell autonomous) PMID:19562034
- Pi3K59F (Phosphatidylinositol 3-kinase 59F): Pi3K59F<Δm22> (conditional, somatic clone) PMID:18474623
- qvr (quiver): qvr<EY04063> (adult stage) PMID:35961319
- Rab2 (Rab2): Rab2<Δ1> (third instar larval stage) PMID:29940804; Rab2<d42> (larval stage) PMID:28483915
- Rab3-GAP (Rab3 GTPase activating protein): Rab3-GAP<MI11001> (third instar larval stage) PMID:32248620
- Rab40 (Rab40): Rab40<indel> (early third instar larval stage) PMID:34469730; Rab40<indel> (decreased number, early third instar larval stage) PMID:34469730
- RFeSP (Rieske iron-sulfur protein): RFeSP<k11704> (somatic clone, cell autonomous) PMID:19562034
- RpS23 (Ribosomal protein S23): RpS23<R67K> (cell autonomous, increased number, larval stage, somatic clone - tissue specific) PMID:33495632
- Sap-r (Saposin-related): Sap-r<2.2> (adult stage) PMID:28389479; Sap-r<2.2> (larval stage) PMID:28389479
- Sec61alpha (Sec61 alpha subunit): Sec61α<k04917> (somatic clone, cell autonomous) PMID:19562034
- SerRS (Seryl-tRNA synthetase): SerRS<KG03126> (somatic clone, cell autonomous) PMID:19562034
- shi (shibire): shi<XFRT2> (somatic clone, calorie restriction conditional) PMID:26924690; shi<XFRT1> (somatic clone) PMID:26924690
- Sms (Spermine synthase): Sms<e00382> (adult stage) PMID:29097652
- Svip (small VCP interacting protein): Svip<KO> (third instar larval stage) PMID:33479240; Svip<KO> (adult stage) PMID:33479240
- TER94 (Transitional endoplasmic reticulum 94): TER94<R188Q.sfGFP> (larval stage) PMID:34160014; TER94<L195W.sfGFP> (larval stage) PMID:34160014; TER94<P134L.sfGFP> PMID:33479240; 7 more
- ThrRS (Threonyl-tRNA synthetase): ThrRS<k04203> (somatic clone, cell autonomous) PMID:19562034
- TP53INP (Tumor protein p53 inducible nuclear protein): TP53INP<KO> (decreased number, third instar larval stage) PMID:33966044
- Trpml (Transient receptor potential cation channel, mucolipin): Trpml<1> PMID:22863314
- TrpRS (Tryptophanyl-tRNA synthetase): TrpRS<NIG.9735R> (somatic clone, cell autonomous) PMID:19562034
- Ubqn (Ubiquilin): Ubqn<1> (somatic clone, third instar larval stage) PMID:30804504; Ubqn<1> (adult stage, somatic clone) PMID:30804504; Ubqn<1> (second instar larval stage, somatic clone) PMID:30804504
- vap (vacuolar peduncle): vap<KS67> (second instar larval stage) PMID:30735514; vap<KS67> (larval stage, increased number) PMID:30735514; vap<KS67> PMID:12529440
- Vps26 (Vacuolar protein sorting 26): Vps26<B> PMID:24781186; Vps26<C> PMID:24781186
- Vps35 (Vacuolar protein sorting 35): Vps35<MH20> (progressive) PMID:24781186
- wash (washout): wash<Δ185> (third instar larval stage) PMID:27884932; wash<Δ185> (pupal stage) PMID:27884932; wash<Δ185> (third instar larval stage, nutrition conditional) PMID:27884932
- wcy (wacky): wcy<A> (somatic clone, third instar larval stage) PMID:26812014; wcy<A> (second instar larval stage, somatic clone) PMID:26812014; wcy<C> (adult stage, somatic clone) PMID:26812014; 2 more
- Xbp1 (X box binding protein-1): Xbp1<k13803> (somatic clone, cell autonomous) PMID:19562034
- Ykt6 (YKT6 v-SNARE): Ykt6<C> (germline clone, oogenesis) PMID:34856414

Phenotype: lysosome
